Organism: Homo sapiens
Source: Harmonizome dataset PFOCR Pathway Figure Associations 2024
Set type: pathway
Association: protein-pathway associations extracted from figures in published literature
Measurement: association by literature curation

Genes (7):
IK, IRAK4, IRF3, LBP, NOD2, TIRAP, TLR4

Set: PMC2817557__F2
Molecular Modulation of Intestinal Epithelial Barrier: Contribution of Microbiota. (Pathway Figure Optical Character Recognition, )
Study: PMC2817557
Link: https://pfocr.wikipathways.org/figures/PMC2817557__F2.html
